# lupus erythematodes

Organism: Homo sapiens
Source: DisGeNET, all sources
Class: Disease or Syndrome

Score below 0.1, mostly text-mined (6):
FAS, FASLG, CREBBP, DNASE1, MOG, MTR

UMLS: C0866588
